Organism: Homo sapiens
Source: Probes & Drugs

Targets (4):
- TP53 (tumor protein p53): biochemical pActivity 8.3
- MAPT (microtubule associated protein tau): biochemical pActivity 4.9
- LMNA (lamin A/C): biochemical pActivity 4.75
- POLB (DNA polymerase beta): biochemical pActivity 4.4

Compound: PD231019
